Set: Cardiac Hypertrophy_Myocardial tissue_GSE1621
Species: Homo sapiens
Database: Harmonizome dataset GEO Signatures of Differentially Expressed Genes for Diseases
Study: GSE1621
Link: http://www.ncbi.nlm.nih.gov/geo/query/acc.cgi?acc=GSE1621
Set type: disease perturbation
Association: gene-disease associations by differential expression of gene following disease perturbation
Measurement: gene expression by microarray

Increased expression (300):
EIF6, RAB5C, TMEM176B, TIMELESS, VPS26C, CP, C1QA, PTPRN, KLC1, DNAJC2, ACTA1, DEF8, CSRP3, NRAP, PABPC1, MFGE8, CD63, REXO2, PDLIM1, CASQ1, PARK7, H2AX, SNTA1, ITGB1, SERP1,
DYNLL1, INPP5A, TUBA1C, PSME4, ANXA5, DBNDD2, STXBP3, PERP, GBF1, GUSB, COL6A3, CXXC5, TSPAN9, SLC50A1, HTT, FYRD1, LMNA, SH3GL1, BRAP, ARHGDIA, IFITM3, C1QC, ARPC4, RASA4, LRRC59,
QSOX1, COL5A1, STAM2, PPP1R14B, TRAK1, CD14, MYOM1, STX12, SEC61A1, TMEM167A, TSPO, SUDS3, ARID4B, CTTN, HPS4, POLR1H, UCK2, CLIC4, PPP1R18, MFAP5, PPA1, F2R, CXCL12, DDAH2, EIF4EBP1,
KDELR3, UBE2M, PDE8A, CYFIP1, DIAPH1, VKORC1, CTR9, TAGLN2, BCL7C, CERCAM, RRP1B, OSMR, VPS37C, SELPLG, TWF2, COL6A1, ANXA3, ANXA2, FXYD1, CTNNB1, RTN4, UBE2G1, ATP6V0E1, SAE1, STX2,
BGN, SEPTIN2, RCAN1, AZIN1, MRPL1, LEPROT, FLII, FBLN2, ACTR3, IGFBP2, VASP, POLR2J, ITPK1, AKAP1, ORMDL3, ARF6, GPC1, ARL14EP, C3AR1, RFLNB, PDCD6IP, UGP2, CNN2, LUM, TTC7B,
ZNF644, CFL1, EBP, ATP5F1D, GPN2, PYGO2, SH3BGRL, JAK3, MTPN, RAD50, IFNAR2, FASTKD4, GNE, BLMH, SIRPA, HCFC1R1, ARPC2, LCP1, APEX1, CAV3, NSA2, CTSS, MDN1, SS18, RPS6KB1,
FSTL1, PPP4C, NPDC1, ACTN1, SF3B2, SYNGR2, COL1A2, RSU1, COL4A2, TRAPPC3, SHISA5, LLGL1, COL1A1, PFKP, IPO5, LAMTOR3, NDUFA11, TUBB6, ENAH, RPL18, PTDSS1, CTPS1, CD34, TRIM25, DHX30,
CLIP1, HAUS8, THBS1, ABCB4, CSTB, GFUS, PKD1, TNIP1, USP3, ZCCHC3, NUDT1, GARS1, YJU2, NFU1, TRAPPC14, GPM6B, NHP2, CMTM7, PTGDS, ADCY4, TBCB, POLR2H, LDB1, EIF2S1, FUT8,
XIRP1, GRK5, MBTD1, B4GALT1, JPT1, ARHGDIB, LTA4H, MARCKSL1, RASL11B, ATP6V1D, LYVE1, FBXW11, DDA1, ST6GALNAC4, GTPBP2, KCTD17, PLEKHO1, BAG6, SARS1, COL4A1, ITGB1BP1, LYRM2, PRKCD, MAPK6, ACTR6,
SLC35A1, ATP5IF1, CPSF4, INPP5J, BMP1, FAM3A, LSP1, PTGR1, MRC1, RAB33B, UBE2T, ROGDI, YIPF3, GSTO1, ZFP36L1, OSTC, RELL1, EPRS1, RRM2B, RPL13A, CAVIN1, BAK1, FKBP11, RNASEK, DAB2,
MCRIP1, MFHAS1, STRN4, MARCHF5, IL18BP, NECAP1, CKAP4, SCN1B, FZD1, PSMD14, MINPP1, SPATA13, MYDGF, DES, CDKN2C, SLC66A2, AP2M1, SLC66A3, ATP6V1H, PDLIM7, CSRP1, IQGAP1, STRN, S1PR3, RANGAP1,
MAPK12, TLN1, COMT, MRPL52, APBB1IP, PPM1B, BAX, S100A6, CAPZA1, SLC24A3, AP1S1, ANKRD10, TOM1, YWHAG, SEC13, PITPNB, SEMA7A, ATP6V1C1, RBM3, TRAPPC4, HMGCS1, KIAA1191, KCTD20, MKNK2, SOCS3

Decreased expression (300):
GTF2I, GSTP1, RPP21, OGN, HSPA9, DGUOK, TTC3, TSFM, ZFTRAF1, CRY2, EXTL3, ABCC5, GNPAT, EIF1B, ACTL6A, CD59, RNF8, MAGED1, H2BC10, TMEM98, AOX1, AHCYL1, BCKDK, MZT2A, TAF11,
ALDH2, SLIRP, PKIG, PCYOX1, PEX7, ACAA1, MRPS21, ATAD1, CAV1, SUCLG1, ATG5, GNA12, RWDD4, RNF5, ATXN2, CCDC12, AK4, CLCN3, USP9X, AP1AR, GHR, TCEA3, DYM, SCP2, RBM8A,
RAP1A, HSD11B1, EPN2, OAT, TOLLIP, MRPL4, NDUFS1, IFT81, COQ9, SMPDL3A, VDAC3, CDK4, ZFR2, NPC1, ZMYND11, PLIN4, SNU13, TSPYL4, PSTK, PKP4, PTCH1, ALDH1L2, TMEM222, F11R, CREG1,
ABCB9, MRPS11, SNRNP25, TMX2, GAB1, THRSP, GNB2, SUCLA2, NUDCD3, ABCC9, HIKESHI, MRPL37, MDP1, C12orf57, SLC22A5, SEC62, DNAJB2, PRDX1, PCYT2, ABLIM1, TALDO1, ZKSCAN5, AKIRIN2, FEM1A, EIF3D,
TNFAIP8, PGLS, RPS6KA2, ANKH, PKIA, NT5DC3, NUMA1, RAB24, ISYNA1, TMPO, CMTM8, TPP1, CUL1, ME1, BCKDHB, XTBD1, ITFG1, MRPL50, ZC3H3, LGALS4, PCBP2, MFN1, PTOV1, KDM1A, SIVA1,
NKX2-5, SFXN4, MARVELD1, TMEM131, MAPK9, ANKRD40, MARCHF6, ART1, CNBP, ATP6V1G1, SAMM50, CANX, AK1, LDHAL6A, CAPN3, UBR3, PSMA2, NEO1, HDHD2, C6orf89, PDHB, LIPE, HSPB2, IMMP1L, CNDP2,
ADARB1, DDHD2, DDX19A, SNCG, NMT1, CLPP, MLF1, PAM16, JMJD6, COPS8, PHF1, REEP5, AIP, NAMPT, MTOR, DAP3, OGT, MYH11, MYZAP, TPST1, TNFSF12, ELOF1, FBXW7, FHOD3, PPOX,
DPP8, BCL2L13, CDK5, SLC27A1, CPSF3, DECR1, CPNE3, YIPF1, VPS25, NEK7, GGCT, PAIP2B, MRPS17, PEX11A, PIK3R6, INTS7, LMO7, SPAG7, SDHA, EZR, RNF14, ERAL1, CCDC93, CMBL, ACVR2A,
MTM1, SOX4, HERPUD1, KDM5A, PER3, SLC4A3, PRDX2, STC2, SMARCA5, TSLIG3A, RAE1, GART, SDHD, LPGAT1, ANAPC13, P3H4, LZTFL1, TAX1BP1, DQX1, TRA2B, LUC7L, LTK, LAPTM4B, PRDX6, DCAF1,
FDX1, RYR2, RMND1, UTP4, AGPAT3, SELENBP1, TBL1X, TMEM141, SMC6, ALDH9A1, IRF2BP1, UFC1, CR1L, AHNAK, ATL2, IVD, ABHD8, POLR1D, LARP1, RPL21, TXNDC16, PDYN, TRIR, ZNF444, CFAP418,
PIM3, SNRPD2, SDHAF2, HSD17B8, TIMM44, SLBP, NGRN, DCUN1D5, ISOC1, PENK, NLK, MTX2, NR1D2, DPEP1, NCAM1, NUP85, NEDD1, STX18, DHX40, HBS1L, POLR2L, RHOT1, TUBGCP3, WDR43, CES1,
RBPMS, NDRG2, MEN1, FAM50A, MAL, DOHH, FBXO9, BATF, ASAP1, MBP, MRPS15, BRK1, SSBP1, RPS11, EPHX2, RRP9, FBXL3, C11orf58, CACNA1S, GRIA2, TRAPPC10, CTSF, CACUL1, CYB5B, PRKAB1
